Organism: Caenorhabditis elegans
Source: WormEnrichr library Anatomic Associations WormBase 2018
Set type: genes associated with an anatomical structure

Genes (170):
acr-2, acr-23, ani-1, arl-13, asic-1, ast-1, atat-2, atg-18, bas-1, baz-2, bbs-1, bbs-2, bbs-8, bicd-1, C03A3.3, cam-1, casy-1, cat-1, cat-2, cct-2, cct-4, ceh-14, ceh-20, ceh-43, cgh-1,
chdp-1, che-2, che-3, cho-1, coq-8, cpb-3, dat-1, dcr-1, ddx-17, deg-3, degt-1, dma-1, dop-1, dop-2, dop-3, dsc-1, dyc-1, dyf-11, dyf-6, eat-4, egl-21, egl-3, egl-36, egl-43, egl-46,
egl-6, elp-1, erm-1, exl-1, exoc-8, F08G12.1, F49H12.4, flp-12, flp-20, flp-22, flp-4, flp-8, fmi-1, frm-4, frm-8, frpr-4, gab-1, gar-1, goa-1, gpa-16, hlh-13, hlh-25, hpo-30, hsp-4, ida-1,
inx-12, inx-3, inx-7, kal-1, kpc-1, lad-2, larp-5, lgc-12, lgc-37, lgc-53, lgc-55, lin-14, lin-4, madd-2, mapk-15, max-2, mbl-1, mec-1, mec-10, mec-17, mec-19, mec-2, mec-3, mec-4, mec-6,
mec-7, mec-9, mig-10, mig-5, mir-124, mpz-1, mtd-1, mtm-9, mtr-4, nas-3, nck-1, nhr-111, nlg-1, nlp-11, nlp-69, npr-1, npr-2, nssp-76, oig-8, osm-12, osm-6, osm-9, paqr-1, pat-4, pat-6,
pdfr-1, pkc-1, ptr-10, rab-10, rbm-39, rhgf-2, rsp-3, rsp-6, sax-3, sax-7, scc-1, ser-2, set-2, srab-12, sulp-2, sup-26, tba-1, tba-9, tbb-4, tiam-1, tkr-1, top-1, trpa-1, tsp-17, tub-1,
twk-46, tyra-2, tyra-3, unc-115, unc-129, unc-17, unc-2, unc-32, unc-36, unc-40, unc-47, unc-53, unc-62, unc-69, unc-7, unc-73, unc-8, unc-9, ztf-6, zyg-8

Gene set: posterior lateral left ganglion(WBbt:0005464)
